Gene list: mmu-miR-450a
Species: Mus musculus
Database: Enrichr library TargetScan microRNA 2017
Set type: predicted targets of a microRNA
Resource: http://www.targetscan.org/

Genes (241):
Ybey, DCAF16, Mlc1, Sephs1, Klf10, Slco2a1, Dcbld1, Tmem132d, Fli1, Slc16a7, Prdm2, Cacna1b, Pds5b, Brwd1, Ldb2, Nktr, Lin54, Serpinh1, Pax2, Dlg5, Abcd2, Dusp10, Ovol1, Nrxn2, Epcam,
Wscd2, Ipmk, Tnfsf10, Kcnn3, Ddah1, Lnpep, Acly, Atp8b1, Noa1, Synj2, Trim16, U2surp, Prkacb, Rap1a, Clgn, Adgrg1, Ms4a5, Srpk1, Fzd1, Corin, Gna12, Eif4e3, Rhou, Dnal1, E2f5,
Fbxw7, Zcchc8, Espn, Map3k5, Anp32a, Lif, Cd46, Nxt2, Pdzd2, Sap130, Tmem132c, Iscu, Tmem150c, Cacna1c, C6ORF141, Acsl6, Samd12, Pakap, Fam217b, Vangl2, Tenm1, Sox2, Maf, Mex3d, Grem2,
Adarb2, Prr29, Fzd5, Pclo, Aff4, Cdh6, Podn, Pcdh17, Tmem140, Gskip, Ppfibp2, Egln3, Galnt2, Tet3, Igf2, Timm8a1, Dtna, Cdc42ep4, Sptssb, Rnf138, Bcdin3d, Cacul1, Cacng8, Zfp385a, Sort1,
Ms4a2, Erbb3, Tbl2, BTN2A1, C15ORF56, Vgll4, Cacng2, Nfib, Cdh13, Sox6, Spata18, Cd47, Fam20b, Ripply1, ZNF174, Shisa6, Gpr39, Col11a1, Plxnb2, Usp13, Emilin3, Sash1, Gorasp2, Enpp6, Meis2,
Asf1b, Qtman, Ltbr, Tmem217, Sftpc, C1ORF198, Enah, Col4a4, Brd8, Rcc2, Oga, Igfbp3, Nav3, Basp1, Cops3, Cyth4, Fbxo32, Smcr8, Hps3, Amd1, Stxbp1, Loxl4, TRIM16L, Lrp6, Clec1a,
Cplx1, Mtm1, Cnksr3, Cyp24a1, Fbxo4, Adrb1, Cyb5r1, Mbd1, Adamtsl1, Myo1e, Ank3, P2rx7, Slk, Map4k3, Pabir3, Pmepa1, Frmd8, Pptc7, Zfp667, Tll1, Ccsap, Lhx1, Larp1, Duox2, Rd3,
Atg9b, Ilf3, Rrp1b, Flt1, Ddr1, Dock1, Phtf2, Robo2, Rsbn1, Med12l, Olfm3, Bmpr1b, Saraf, Txlnb, Pbx1, Spryd7, Pcdh18, Dhrs3, Ehhadh, N4bp2l1, Smad1, Rragc, Ern1, Nppa, Pdk4,
Kcnma1, C1ORF56, Abi3bp, Creb1, Nrarp, Kcnk2, Pus3, Iapp, Sufu, Zswim6, Ttc28, Lpp, Rab10, Mex3a, SLC9C2, Ifnlr1, Tdp1, Copz2, Cnot6l, Pou3f1, Dsg2, Chst15, Tob2, ZNF233, Cfap97,
Zbtb7c, Cnot7, Kcns2, Sel1l3, Hcn1, Mpz, Fam199x, Pax6, Atxn1, Gna13, Lmod1, Scamp1, Dio2, Zxdb, Mical3, Ccnd2
